Kinase: NEK3 (NIMA related kinase 3)
Species: Homo sapiens
Database: KEA3, PhosphoSitePlus 2021 library
Content: substrates from PhosphoSitePlus

Substrates (2):
- NEK3 (NIMA related kinase 3)
- SNAP29 (synaptosome associated protein 29)
